Set: LSM1
Organism: Saccharomyces cerevisiae
Source: YeastEnrichr library PPI Hubs BioGRID 2018
Set type: interaction partners of the named gene

Genes (267):
LSM7, AUR1, NHP2, GCD2, RPS11A, SSK2, SLX5, HTB2, GAD1, EFM2, SQS1, SNF6, SNU66, BRO1, RAS2, RPS29B, DAL1, RPS10B, PIR1, GCN3, LHS1, VRP1, COF1, RIA1, FRS2,
ARO8, CDC6, RPS23A, EFB1, RPS22A, LSM6, HYP2, SIP4, SCP160, SAH1, MIL1, LST4, RPL1B, XRN1, EFT2, YER010C, MNL1, EDC3, SSB2, PAB1, CMK2, DHH1, YJR142W, INP53, TIF4632,
MIG3, RPO31, CHK1, RAD27, RPL31A, BAT1, TOR2, LSM3, RPL13B, RPS9B, TUB2, TPI1, IME4, NAM7, ALA1, RPL25, PUF2, RPL28, RPL2B, BNA5, SPT21, PGK1, SEC53, SPO24, CCR4,
PKP1, ESA1, YNL190W, RPL27A, SNU13, SEC72, SSA1, NPL3, RRD2, OM14, SNU114, THR1, AAC1, RPL1A, SIP1, ERG4, HSP60, RPL9B, PMT4, SKM1, PMP2, YJL047C-A, SMX3, TEF2, RPS14A,
LSP1, CCW12, SEN2, HSC82, GIS2, MOT1, DPH6, TEF4, RPL34B, MVP1, SWI1, OLA1, TOS7, LSM5, DCP1, PMT7, SRO9, ERS1, SLF1, RPL6B, PMA1, SIW14, NCA2, CIC1, DCP2,
PXA1, YDR524C-B, MES1, SEC14, NEO1, KRS1, PHO84, MRH1, ORC5, TKL1, LSM4, PRB1, RPS4B, STE11, DED1, SHM1, AIR2, PAF1, BAR1, RPS7A, HXK2, ASC1, RCF2, MPT5, MYO2,
GLY1, NAB2, MDM32, SDS24, SSE1, ENO2, RPL23B, IMD4, RPS1A, RPP1B, SBP1, SUI3, GET3, RPL7B, NOG2, NUP100, SNF2, INA1, IRC19, PAT1, GPP1, NOP56, FKS1, PDC1, RPL5,
TIF2, FUN30, RPL16B, RPL37A, GNT1, CDC19, ATG10, RPS5, MTR3, RPP2B, URA7, MFA2, PFK1, MON2, TDH3, BUD4, TIM17, CRM1, AGR3, RCO1, RPS17B, HTB1, ATP2, CDC33, SSM4,
OST2, LSM8, RPL41A, EFT1, HHT1, MPA43, STM1, ARF1, SNX3, RPB8, PSA1, TOM7, TEF1, MPC3, RPS26B, YGR079W, MKT1, HXT2, TIF4631, RPS11B, DSE2, GPM1, FBA1, VAM6, CMS1,
PEX3, PMP1, RPS24A, RPS8A, RPL12B, YLR154C-G, YRB1, CMK1, SED1, USA1, RPS16B, ERG11, UFO1, VMA9, SHG1, TSA1, MMF1, RPS21B, RNR1, CDC48, VMA2, ILV5, SLM5, UTP20, TDH2,
HTA1, ALD4, GND1, GUS1, RPS6B, FCP1, PRP19, RPS22B, ASN2, SPT16, SSA2, RPS16A, LSM2, LSM1, GDH1, VMA11, GAS1
